Organism: Homo sapiens
Source: Probes & Drugs

Targets (5):
- NPC1 (NPC intracellular cholesterol transporter 1): biochemical pActivity 6.25
- FTL (ferritin light chain): biochemical pActivity 4.7
- MAPT (microtubule associated protein tau): biochemical pActivity 5.05
- SMN1 (survival of motor neuron 1, telomeric): biochemical pActivity 5.1
- RAB9A (RAB9A, member RAS oncogene family): biochemical pActivity 6.45

Compound: PD230766
